PCED1A (Homo sapiens): relations recorded in MSigDB transcription factor motif sets

PCED1A has its expression controlled by ARNT; ELK1; GABPA; GABPB2; MAX; MYC; PAX4; SP1.